RCAF complex
Homo sapiens, Enrichr library Jensen COMPARTMENTS

Set type: proteins located in a subcellular compartment
Resource: http://compartments.jensenlab.org/

Genes (12):
- TCOF1 (treacle ribosome biogenesis factor 1)
- H2BC21 (H2B clustered histone 21)
- MSI1 (musashi RNA binding protein 1)
- PIF1 (PIF1 5'-to-3' DNA helicase)
- CHAF1A (chromatin assembly factor 1 subunit A)
- BTG1 (BTG anti-proliferation factor 1)
- CNOT8 (CCR4-NOT transcription complex subunit 8)
- PCLAF (PCNA clamp associated factor)
- CDK1 (cyclin dependent kinase 1)
- RAD52 (RAD52 DNA repair protein)
- DCAF1 (DDB1 and CUL4 associated factor 1)
- CLDN4 (claudin 4)
